Phenotype: muscle cell of abdominal 7 dorsal acute muscle 1
Species: Drosophila melanogaster
Database: FlyBase phenotype annotations (phenotypic class, or the anatomical structure affected)
Description: Any muscle cell (FBbt:00005074) that is part of some abdominal 7 dorsal acute muscle 1 (FBbt:00058714).
Identifier: FBbt:00000910
Synonyms: A7 DA1 cell
Parent terms: is a muscle cell of A1-7 dorsal acute muscle 1; is a abdominal 7 dorsal acute muscle cell; part of abdominal 7 dorsal acute muscle 1

Genes whose perturbation gives this phenotype (11):
- spi (spitz): spi<1> PMID:10375513; spi<1> PMID:9570772
- Egfr (Epidermal growth factor receptor): Egfr<f1> PMID:9570772
- htl (heartless): htl<80> PMID:9187139
- wg (wingless): wg<l-12> PMID:9621428
- numb (numb): numb<unspecified> PMID:9739121; numb<2> PMID:10375513; numb<S52F> PMID:16139215; 4 more
- eve (even skipped): eve<1> PMID:10375513
- vn (vein): vn<10567> (precursor) PMID:10349622; vn<L6> (precursor) PMID:10349622
- mir-1 (mir-1 stem loop): mir-1<Δ31kb> PMID:16357195
- N (Notch): N<icd.hs> PMID:9739121
- insc (inscuteable): insc<P49> PMID:9450926
- rho (rhomboid): rho<7M43> PMID:9570772
